nuclear polyadenylation-dependent rRNA catabolic process
Rattus norvegicus, Gene Ontology annotations

The chemical reactions and pathways occurring in the nucleus and resulting in the breakdown of a ribosomal RNA (rRNA) molecule, including RNA fragments released as part of processing the primary transcript into multiple mature rRNA species, initiated by the enzymatic addition of a sequence of adenylyl residues (polyadenylation) at the 3' end the target rRNA.

Identifier: GO:0071035
Parent terms: is a nuclear RNA surveillance
Aspect: biological process
Evidence codes: IBA biological aspect of ancestor; IEA electronic annotation; ISO sequence orthology

Genes annotated directly (2):
- Exosc9 (exosome component 9): involved in, IBA; IEA; ISO
- Exosc10 (exosome component 10): involved in, IBA; IEA; ISO

Genes annotated directly: involved in, IBA (4):
Exosc2 Exosc3 Exosc8 Zcchc7
